Pathway: valine degradation
Species: Saccharomyces cerevisiae
Database: YeastCyc, ConsensusPathDB

Genes (11):
ADH1, ADH2, ADH3, ADH4, ADH5, BAT1, BAT2, PDC1, PDC5, PDC6, SFA1
